# juzentaihoto

Organism: Homo sapiens
Source: Harmonizome dataset CTD Gene-Chemical Interactions
Set type: chemical
Association: gene-chemical associations by manual literature curation
Measurement: association by literature curation

Genes (9):
IL12B, IL1B, IL6, MAPK1, MAPK14, MAPK3, MAPK8, RELA, TNF

Link: http://ctdbase.org/detail.go?type=chem&acc=C063587
